# PMC7910861 F1

Organism: Homo sapiens
Source: Enrichr library PFOCR Pathways 2023
Set type: genes read from a pathway figure of a published paper
Resource: https://pfocr.wikipathways.org/

Genes (9):
- CYLD (CYLD lysine 63 deubiquitinase)
- IRF3 (interferon regulatory factor 3)
- IRF7 (interferon regulatory factor 7)
- ISG15 (ISG15 ubiquitin like modifier)
- MAVS (mitochondrial antiviral signaling protein)
- TBK1 (TANK binding kinase 1)
- TRIM25 (tripartite motif containing 25)
- USP15 (ubiquitin specific peptidase 15)
- USP27X (ubiquitin specific peptidase 27 X-linked)

Study: PMC7910861
